Organism: Homo sapiens
Source: Enrichr library PFOCR Pathways 2023
Set type: genes read from a pathway figure of a published paper
Resource: https://pfocr.wikipathways.org/

Genes (16):
- AREG (amphiregulin)
- BMP4 (bone morphogenetic protein 4)
- DKK1 (dickkopf Wnt signaling pathway inhibitor 1)
- EGF (epidermal growth factor)
- ITGB2 (integrin subunit beta 2)
- JAG1 (jagged canonical Notch ligand 1)
- LAMA5 (laminin subunit alpha 5)
- LATS1 (large tumor suppressor kinase 1)
- LATS2 (large tumor suppressor kinase 2)
- NOTCH2 (notch receptor 2)
- NRG1 (neuregulin 1)
- SMAD2 (SMAD family member 2)
- SMAD3 (SMAD family member 3)
- TAFAZZIN (tafazzin, phospholipid-lysophospholipid transacylase)
- TBX5 (T-box transcription factor 5)
- ZYX (zyxin)

Set: PMC4554827 F4
Study: PMC4554827
